Compound: alendronate
Species: Homo sapiens
Database: DSigDB
Evidence: ChEMBL activity

Targets (1):
- PTPRC (protein tyrosine phosphatase receptor type C)
